Gene list: Blood Platelet Disorders
Species: Homo sapiens
Database: Harmonizome dataset HuGE Navigator Gene-Phenotype Associations
Set type: phenotype
Association: gene-phenotype associations by automated GWAS curation
Measurement: genetic association by text-mining

Genes (12):
- F2 (coagulation factor II, thrombin)
- F5 (coagulation factor V)
- GAS6 (growth arrest specific 6)
- GP1BA (glycoprotein Ib platelet subunit alpha)
- GP1BB (glycoprotein Ib platelet subunit beta)
- GP5 (glycoprotein V platelet)
- GP6 (glycoprotein VI platelet)
- GP9 (glycoprotein IX platelet)
- ITGB3 (integrin subunit beta 3)
- MTHFR (methylenetetrahydrofolate reductase)
- MYH9 (myosin heavy chain 9)
- PLAU (plasminogen activator, urokinase)
